Organism: Homo sapiens
Source: DisGeNET, all sources
Class: Disease or Syndrome

Score 0.3 or more (9):
TBX1, ARVCF, COMT, GP1BB, RREB1, HIRA, UFD1, SEC24C, JMJD1C

Score below 0.1, mostly text-mined (3):
- DGCR (DiGeorge syndrome chromosome region)
- PI4KA (phosphatidylinositol 4-kinase alpha)
- GNB1L (G protein subunit beta 1 like)

Disease: 22q11 partial monosomy syndrome
UMLS: C3266101
